Organism: Homo sapiens
Source: Harmonizome dataset Reactome Pathways 2014
Set type: pathway

Genes (44):
- CALM1 (calmodulin 1)
- ADCY1 (adenylate cyclase 1)
- ADCY3 (adenylate cyclase 3)
- CAMK4 (calcium/calmodulin dependent protein kinase IV)
- PLA2G4A (phospholipase A2 group IVA)
- GNAO1 (G protein subunit alpha o1)
- PRKAR1A (protein kinase cAMP-dependent type I regulatory subunit alpha)
- PRKACA (protein kinase cAMP-activated catalytic subunit alpha)
- GNAT1 (G protein subunit alpha transducin 1)
- ITPR2 (inositol 1,4,5-trisphosphate receptor type 2)
- PRKAR2B (protein kinase cAMP-dependent type II regulatory subunit beta)
- GNAI3 (G protein subunit alpha i3)
- PLCB3 (phospholipase C beta 3)
- PRKAR2A (protein kinase cAMP-dependent type II regulatory subunit alpha)
- GNAZ (G protein subunit alpha z)
- ITPR3 (inositol 1,4,5-trisphosphate receptor type 3)
- GNAL (G protein subunit alpha L)
- PRKCG (protein kinase C gamma)
- PLCB1 (phospholipase C beta 1)
- ADCY4 (adenylate cyclase 4)
- PRKCA (protein kinase C alpha)
- PRKACB (protein kinase cAMP-activated catalytic subunit beta)
- PDE1C (phosphodiesterase 1C)
- MAPK1 (mitogen-activated protein kinase 1)
- CREB1 (cAMP responsive element binding protein 1)
- PRKACG (protein kinase cAMP-activated catalytic subunit gamma)
- PRKCD (protein kinase C delta)
- PLCB2 (phospholipase C beta 2)
- GNAT3 (G protein subunit alpha transducin 3)
- GNAI2 (G protein subunit alpha i2)
- PDE1B (phosphodiesterase 1B)
- PRKAR1B (protein kinase cAMP-dependent type I regulatory subunit beta)
- ITPR1 (inositol 1,4,5-trisphosphate receptor type 1)
- GRK2 (G protein-coupled receptor kinase 2)
- PDE1A (phosphodiesterase 1A)
- ADCY6 (adenylate cyclase 6)
- ADCY7 (adenylate cyclase 7)
- ADCY5 (adenylate cyclase 5)
- PLCB4 (phospholipase C beta 4)
- ADCY8 (adenylate cyclase 8)
- ADCY9 (adenylate cyclase 9)
- ADCY2 (adenylate cyclase 2)
- GNAI1 (G protein subunit alpha i1)
- GNAT2 (G protein subunit alpha transducin 2)

Gene set: G-protein mediated events
Link: http://www.reactome.org/PathwayBrowser/#/R-HSA-112040
